# Intellectual Developmental Disorder with Macrocephaly, Seizures, and Speech Delay

Organism: Rattus norvegicus
Source: Rat Genome Database disease ontology annotations
Evidence codes: ISO sequence orthology

This disease is a neurodevelopmental disorder characterized by impaired intellectual development, poor speech, postnatal macrocephaly, and seizures.

Genes annotated directly (2):
- Pak1 (p21 (RAC1) activated kinase 1): ISO from OMIM; ISO from ClinVar PMID:10975528
- Ntng2 (netrin G2): ISO from ClinVar PMID:25741868

Identifier: DOID:9009239
Synonyms: IDDMSSD
Parent terms: is a intellectual disability; is a epilepsy; is a Macrocephaly; is a Language Development Disorders
